# Seh1-associated complex

Organism: Homo sapiens
Source: Gene Ontology annotations
Aspect: cellular component
Evidence codes: IBA biological aspect of ancestor; IEA electronic annotation

A GTPase-activating protein (GAP) complex that regulates TORC1 signaling by interacting with the Rag GTPase. In S. cerevisiae the complex contains Seh1p, Sec13p, Npr2p, Npr3p, Iml1p, Mtc5p, Rtc1p, and Sea4p.

Genes annotated directly (2):
- SEH1L (SEH1 like nucleoporin): part of, IBA
- WDR59 (WD repeat domain 59): part of, IBA; IEA

Further genes annotated to more specific terms (13):
- CASTOR2 (cytosolic arginine sensor for mTORC1 subunit 2)
- MIOS (meiosis regulator for oocyte development)
- SEC13 (SEC13 homolog, nuclear pore and COPII component)
- NPRL2 (NPR2 like, GATOR1 complex subunit)
- RRAGA (Ras related GTP binding A)
- WDR24 (WD repeat domain 24)
- SESN3 (sestrin 3)
- DEPDC5 (DEP domain containing 5, GATOR1 subcomplex subunit)
- NPRL3 (NPR3 like, GATOR1 complex subunit)
- SZT2 (SZT2 subunit of KICSTOR complex)
- SESN1 (sestrin 1)
- CASTOR1 (cytosolic arginine sensor for mTORC1 subunit 1)
- SESN2 (sestrin 2)

Identifier: GO:0035859
Synonyms: GATOR complex; SEA complex
Parent terms: is a protein-containing complex
Child terms with annotated genes: GATOR2 complex (11); GATOR1 complex (5)
